# male reproductive longevity extended

Organism: Caenorhabditis elegans
Source: WormBase phenotype annotations

Males continue to sire progeny significantly past the time reproduction stops in control animals or show a slower decline in mating efficiency compared to age-matched control males.

Genes whose perturbation gives this phenotype (2):
- npr-28 (G-protein coupled receptors family 1 profile domain-containing protein): (allele) WBPaper00053333
- rgba-1 (Defensin-like protein): (allele) WBPaper00053333

Identifier: WBPhenotype:0002467
Parent terms: is a aging variant
